Neurod2
Mus musculus, miEAA, miRTarBase mature

microRNAs (11):
- mmu-miR-210-3p
- mmu-miR-466d-5p
- mmu-miR-466h-5p
- mmu-miR-466i-5p
- mmu-miR-466j
- mmu-miR-466k
- mmu-miR-466l-5p
- mmu-miR-466m-5p
- mmu-miR-466n-5p
- mmu-miR-5101
- mmu-miR-669m-5p
